GO term: neuroinflammatory response
Species: Danio rerio
Database: Gene Ontology annotations
Description: The immediate defensive reaction by neural vertebrate tissue to infection or injury caused by chemical or physical agents.
Identifier: GO:0150076
Synonyms: nerve tissue inflammatory response; nervous tissue inflammatory response; neural tissue inflammatory response
Parent terms: is a inflammatory response
Child terms with annotated genes: glial cell activation (2)
Aspect: biological process
Evidence codes: IMP mutant phenotype

Genes annotated directly (1):
- epm2a (EPM2A glucan phosphatase, laforin): acts upstream of or within, IMP PMID:35743315

Further genes annotated to more specific terms (2):
- cntf (ciliary neurotrophic factor)
- sgsh (N-sulfoglucosamine sulfohydrolase (sulfamidase))
